Gene set: PMC9378714-41467 2022 31999 MOESM10 ESM.xlsx-Supplementary Data 7-Supplementary Data 7 Collation Of Genes Possible Regulated Or Co-Expressed With ELF5 ELF5
Species: Homo sapiens
Database: Enrichr library Rummagene transcription factors
Study: PMC9378714
Set type: gene sets mined from supplementary tables of open-access papers
Resource: https://rummagene.com/

Genes (1962):
A1CF, AADAT, AAMP, ABCA12, ABCA3, ABCA4, ABHD17B, ABHD2, ABTB2, ACADL, ACBD5, ACER3, ACKR2, ACOT1, ACOT2, ACOT4, ACOX1, ACSL3, ACSM2A, ACSM2B, ACTL7A, ADAM10, ADAM18, ADCYAP1, ADGRA1,
ADGRE1, ADGRF1, ADGRL4, ADH7, ADIPOR2, ADORA2A, ADPRHL1, AEBP2, AFF4, AGAP1, AGER, AGGF1, AGPS, AGR2, AGR3, AHRR, AIFM1, AK7, AKAP4, AKR1E2, ALDH3B2, ALDOA, ALG10, ALG10B, ALG3,
ALKAL1, ALOX15, ALPK1, ALPL, ALX1, AMN, AMN1, AMY1A, AMY1B, AMY1C, AMY2A, AMY2B, ANK3, ANKK1, ANKRD13A, ANKRD33B, ANKRD35, ANKRD42, ANKRD46, ANKRD49, ANKZF1, ANO10, ANO6, ANXA11, ANXA3,
AP1M2, AP3B1, AP3M1, AP5M1, APMAP, APOD, APP, AQP2, AQP5, AQP6, AQP9, AQR, ARF6, ARFGEF3, ARHGAP19, ARHGAP32, ARHGAP8, ARHGEF3, ARHGEF38, ARID5B, ARL1, ARL14EP, ARL15, ARMCX4, ARPC3,
ARPC5L, ARRDC1, ASAH2, ASAP1, ASB1, ASB7, ASCC3, ASCL3, ASF1A, ASIC1, ASIP, ASPH, ATF7, ATM, ATP12A, ATP13A5, ATP2B4, ATP2C2, ATP4B, ATP5MJ, ATP5PF, ATP6V0A2, ATP6V0A4, ATP6V0D1, ATP6V1B1,
ATP6V1D, ATP6V1H, ATP9A, AVPR2, AXDND1, AZGP1, B4GALT5, BANF1, BARX2, BATF3, BAZ1A, BAZ2A, BBC3, BBS4, BBX, BCAS1, BCL3, BDH1, BEGAIN, BEND4, BEND5, BEX4, BICDL2, BIRC2, BLVRB,
BMP5, BMP7, BMS1, BNIPL, BORA, BPIFA1, BPIFB1, BRD9, BRSK2, BSN, BSPRY, BTAF1, BTG3, BTG4, BTK, C1GALT1, C1GALT1C1, C2CD3, C2CD5, C3AR1, CA13, CA6, CAB39, CABP1, CALCOCO1,
CALD1, CALML3, CALML5, CAMK1D, CAPN13, CAPN8, CAPNS1, CAPS2, CARD14, CARMIL1, CARS2, CASP14, CATSPERB, CBR4, CBS, CCAR2, CCDC125, CCDC127, CCDC137, CCDC187, CCDC57, CCDC6, CCDC63, CCDC77, CCDC90B,
CCIN, CCL25, CCL28, CCN4, CCNI, CCNJ, CCNL1, CCNT1, CCP110, CCR6, CCS, CD164L2, CD19, CD300LD, CD300LF, CD33, CD36, CD5, CD55, CD80, CDC20B, CDC42SE1, CDC42SE2, CDH1, CDH3,
CDHR3, CDIN1, CDK6, CDSN, CEACAM1, CEACAM5, CEACAM6, CEACAM7, CEBPZ, CELF2, CEMIP, CENPH, CEP120, CEP152, CEP250, CEP290, CEP57, CER1, CFAP107, CFAP206, CFL1, CHCHD2, CHCHD2P9, CHCHD5, CHD8,
CHFR, CHMP4B, CHMP4BP1, CHMP4C, CHN2, CHPT1, CHRM1, CHST11, CHST4, CHST5, CHST6, CHSY1, CISD1, CISH, CKS2, CLDN17, CLDN18, CLDN19, CLDN4, CLDN8, CLEC3A, CLINT1, CLRN2, CMTM7, CNBD2,
CNOT6L, CNTN5, CNTNAP5, COBLL1, COL10A1, COL15A1, COL2A1, COMMD9, COPB2, COPS2, COQ3, COX16, COX5B, COX7C, CPA1, CPEB3, CPSF6, CPT1A, CPXCR1, CRABP2, CRACDL, CRB3, CRCP, CREB3L1, CRHR1,
CRIPT, CRKL, CRTC2, CRTC3, CSF1, CSN1S1, CSN2, CSN3, CST11, CST9, CST9L, CST9LP1, CSTA, CSTL1, CTAGE1, CTAGE15, CTAGE4, CTAGE6, CTAGE8, CTAGE9, CTDSP2, CTNND1, CTSD, CTTNBP2NL, CUEDC1,
CUL9, CWH43, CXCL17, CYB561A3, CYB5R2, CYP11B1, CYP11B2, CYP2E1, CYP4B1, CYP4X1, CYTL1, DAB2, DACT2, DARS1, DBNDD2, DCAF11, DCAF7, DCUN1D4, DDIT3, DDOST, DDX17, DDX21, DDX23, DDX27, DDX31,
DDX56, DEF6, DEFB113, DEFB116, DEFB118, DEFB119, DEFB125, DEFB126, DEFB129, DEGS2, DELE1, DENND1A, DENND1B, DENND4C, DEPDC1, DERA, DERL1, DESI2, DET1, DHFR, DHFR2, DHRS1, DHRS3, DHX15, DHX16,
DHX33, DHX35, DHX37, DHX8, DIABLO, DLX3, DMAP1, DMRTC2, DMTF1, DMXL2, DNAH3, DNAI1, DNAJC14, DNAJC22, DNASE2B, DNLZ, DNM1L, DNPEP, DOCK5, DOP1B, DPAGT1, DPM1, DPP9, DPY19L4, DPYS,
DPYSL3, DR1, DSG1, DUOX1, DUSP21, DUSP5, DUT, DYNC1LI2, DYNLRB1, DYNLRB2, DYNLT3, E2F6, EAF1, EAPP, EARS2, EBF1, EBF3, ECM1, ECSIT, ECT2, EDN1, EEF1A1, EEF1A1P5, EFCAB6, EFR3A,
EGFLAM, EGFR, EHF, EIF1AD, EIF1B, EIF2AK1, EIF2B5, EIF2S1, EIF3C, EIF3CL, EIF3H, EIF4EBP1, EIF6, ELAPOR1, ELF2, ELF3, ELK3, ELN, ELOA, ELOVL5, ELOVL6, EMB, EMC7, EMP2, ENDOD1,
ENPP1, ENPP3, ENSA, EOGT, EOLA1, EOLA2, EOMES, EPB41L2, EPB41L3, EPN3, EPS15L1, ERBB3, ERBIN, ERC2, ERGIC2, ERH, ERICH5, ERLIN2, ERP44, ESRP1, ESRP2, ESYT1, ETFBKMT, ETV3L, EVPL,
EVX1, EXOC2, EXPH5, F11R, F9, FABP5, FABP5P3, FADD, FAIM2, FAM135B, FAM180A, FAM219A, FAM24A, FAM24B, FAM3B, FAM3D, FAM76B, FANCF, FANCM, FANK1, FASTKD5, FAT3, FATE1, FBN1, FBXO32,
FBXO34, FBXO38, FBXO4, FBXO5, FBXW7, FBXW8, FCGR2A, FCHSD1, FFAR4, FGD6, FGF23, FGFBP3, FGFR1, FGFR1OP2, FGGY, FGL2, FHIP1B, FIBP, FIGLA, FIS1, FKBP14, FKBP1A, FKBP1C, FKBP3, FKBP4,
FMO4, FMO5, FN1, FNIP2, FNTA, FOXA1, FOXC1, FOXD2, FOXI1, FOXJ1, FOXN1, FOXP4, FRAT2, FRG1, FRMD4A, FRMPD2, FRMPD2B, FSTL5, FTMT, FUNDC1, FUT1, FUT2, FUT2BP, FUT9, FXYD1,
FXYD3, FYRD1, FZD1, FZD8, G2E3, G3BP1, GABARAP, GABPA, GABPB1, GABPB2, GABRP, GALC, GALK2, GALNT1, GANC, GAPT, GARIN5B, GARS1, GAST, GBF1, GCC2, GCM2, GCNT4, GCOM1, GCSAM,
GDF10, GDF7, GDPD2, GEN1, GFM2, GFPT2, GGA1, GGT6, GHR, GIN1, GJC1, GK5, GLT6D1, GMFB, GNAO1, GNAQ, GNB3, GNB4, GNGT2, GP6, GPATCH4, GPBP1, GPC3, GPC6, GPD2,
GPR108, GPR146, GPR157, GPR179, GPR180, GPR26, GPR84, GPRIN2, GPS1, GPSM1, GPX8, GRAMD2A, GRB2, GRB7, GREM2, GRHL1, GRHL2, GRIK4, GRIK5, GRIN3B, GRK4, GRM3, GRM4, GRPEL2, GSC2,
GSDMA, GSDMC, GSTCD, GSTO2, GTF2F2, GTF2H1, GTF2H3, GTF3C4, GTPBP4, GTSE1, GUCY1A1, GUCY1A2, HABP4, HARS1, HARS2, HAS2, HCAR1, HCN1, HDDC2, HDDC3, HEATR1, HECTD2, HELB, HERC1, HES2,
HFM1, HIC1, HIGD2A, HIGD2B, HIKESHI, HILPDA, HINFP, HINT1, HMBOX1, HMGCS2, HNMT, HNRNPF, HOXA1, HPS1, HPS5, HPS6, HPSE2, HRH3, HS1BP3, HS3ST3B1, HSD3B1, HSD3B2, HSH2D, HSPA4, HSPA8,
HSPD1, HSPE1, HUNK, IDH3A, IER2, IFNLR1, IFRD1, IFT140, IFT46, IGBP1, IGBP1C, IGF1R, IGSF9, IKBKB, IKZF4, IL18, IL1R1, IL1RAPL1, IL5, IL9, IL9R, ILDR1, IMPA1, INCENP, ING1,
INO80C, INSIG2, INSM1, INTS12, INTS13, INTS4, INTS6, INTS6L, INVS, IPO8, IQCF5, IQCF6, IRAK4, IREB2, IRF1, IRF2BPL, IRF6, IRS2, IRX1, IRX5, ISG20L2, ITGAV, ITPKB, IVD, IVNS1ABP,
JMJD7, JOSD1, JOSD2, JRK, JUN, JUNB, KANSL3, KASH5, KAT6A, KAZALD1, KBTBD2, KCNA1, KCNJ9, KCNK10, KCNK2, KCNV1, KCTD5, KCTD6, KDF1, KDM5A, KHDRBS2, KIF11, KIF13B, KIF16B, KIF3B,
KLC2, KLF10, KLHL20, KLK10, KLK11, KMT2C, KNOP1, KNTC1, KRT15, KRT17, KRT23, KRT36, KRT39, KRT4, KRT8, KRTAP10-1, KRTAP10-10, KRTAP10-11, KRTAP10-12, KRTAP10-2, KRTAP10-3, KRTAP10-4, KRTAP10-5, KRTAP10-6, KRTAP10-8,
KRTAP10-9, KRTAP5-10, KRTAP5-2, KRTAP5-7, KRTAP9-2, KRTAP9-3, KRTAP9-4, KRTAP9-6, KRTAP9-7, KRTAP9-8, KRTAP9-9, KYNU, LAD1, LALBA, LAMA5, LAMP1, LAS1L, LDLRAD1, LDLRAD4, LEAP2, LEO1, LFNG, LHPP, LIFR, LILRA1,
LILRA2, LILRA3, LILRA4, LILRA6, LILRB1, LILRB2, LILRB5, LIMA1, LIME1, LINC02210-CRHR1, LIPH, LIPK, LITAF, LLPH, LMAN2, LMNB2, LMO7, LMX1B, LNX1, LOXL4, LPCAT1, LPIN2, LPXN, LRATD2, LRFN5,
LRP6, LRRC28, LRRC55, LRRC57, LRRC8D, LRTM2, LRTOMT, LSG1, LSM2, LSM3, LSM5, LTC4S, LTN1, LUC7L, LY6D, LYN, LYPLAL1, LYSMD1, LYVE1, LYZL6, MAB21L4, MACC1, MAF1, MAGEB1, MAGEB2,
MAGEB4, MAGEB5, MAK, MAL2, MALSU1, MAML3, MAN1A2, MAN2A1, MAN2B2, MANSC1, MAP3K15, MAP7D2, MAPK13, MAPK1IP1L, MARCHF3, MARCHF5, MARVELD2, MARVELD3, MBD3, MCAT, MCL1, MCM3AP, ME3, MECOM, MED13L,
MED23, MED30, MED4, MED7, MEF2A, MEF2C, MEF2D, MEGF8, MEIS2, MEMO1, MEPE, METTL2A, METTL2B, METTL6, MFAP3L, MFSD2A, MGAM, MGST1, MIA2, MICU1, MID1, MID2, MIPEP, MKKS, MKLN1,
MKRN3, MLLT3, MLPH, MMP20, MOCS3, MON1B, MON2, MORC3, MORF4L2, MORN2, MPDZ, MPHOSPH6, MPPED2, MPZL2, MPZL3, MRE11, MRFAP1, MRFAP1L1, MRGPRX2, MRGPRX3, MROH6, MROH7, MRPL1, MRPL24, MRPL44,
MRPL52, MRPL53, MRPS23, MRPS31, MS4A5, MSANTD3-TMEFF1, MSL1, MSMB, MSN, MSX1, MTA2, MTBP, MTDH, MTERF4, MTFR2, MTIF2, MTMR2, MTMR9, MTPN, MTRF1L, MUC15, MUC20, MUC5B, MUSK, MX1,
MX2, MXD3, MXRA8, MYBPC1, MYCBP, MYH4, MYL10, MYL12A, MYL12B, MYO18A, MYO5C, MYOF, MYORG, MYT1, MYZAP, NAA35, NAALADL2, NABP2, NAF1, NAIF1, NANOG, NANOGP1, NANOGP8, NANS, NAP1L5,
NAT1, NAT2, NAXD, NCAM2, NCBP2, NCBP2AS2, NCBP2L, NCF1, NCF1B, NCF1C, NCMAP, NCOA3, NCOA4, NDC1, NDFIP2, NDRG1, NDUFA2, NDUFAF1, NDUFV1, NECTIN4, NEK10, NEK5, NEMF, NEU1, NFE2L2,
NFIA, NFKB1, NFKB2, NHERF1, NINL, NKAIN1, NLGN1, NLN, NME1, NME9, NMUR2, NOB1, NOBOX, NOC3L, NOD1, NOL10, NOP10, NOP16, NOP2, NOTCH1, NOTUM, NOXA1, NPAS4, NPHS2, NPL,
NPM3, NPY1R, NPY2R, NPY4R, NPY4R2, NQO2, NR2F1, NR4A2, NRARP, NSA2, NSD3, NSL1, NSUN3, NTM, NTN4, NUB1, NUDT18, NUDT5, NUP155, NUP214, NUP35, NUP42, NUTM1, NWD1, NXNL2,
NXPE3, OBP2A, OBP2B, OCLN, ODAM, ODF2, OGN, ONECUT1, OPCML, OR10A6, OR10G4, OR10G8, OR10G9, OR10H3, OR10H4, OR10J1, OR10Q1, OR10V1, OR10W1, OR11H4, OR11H6, OR11L1, OR12D3, OR13C8, OR1B1,
OR1I1, OR1L8, OR1N1, OR1N2, OR2A12, OR2A2, OR2A25, OR2AP1, OR2C1, OR2F1, OR2F2, OR2J1, OR2J2, OR2J3, OR2L2, OR2L3, OR2L5, OR2L8, OR2T29, OR2T4, OR2T5, OR2W1, OR2Y1, OR3A1, OR3A3,
OR4A5, OR4A8, OR4C16, OR4C46, OR4D10, OR4D11, OR4D2, OR4D5, OR4D6, OR4F6, OR4P4, OR4Q3, OR4X2, OR51B6, OR51D1, OR51F1, OR51F2, OR51G1, OR51V1, OR52A5, OR52B2, OR52E2, OR52E6, OR52E8, OR52L1,
OR52L2P, OR52M1, OR52W1, OR56A3, OR56A5, OR56B4, OR5AP2, OR5D14, OR5D18, OR5K1, OR5K2, OR5L1, OR5L2, OR5M11, OR5M8, OR5M9, OR5P3, OR6B1, OR6C2, OR6C70, OR6C74, OR6F1, OR6K2, OR6K3, OR6K6,
OR6X1, OR7A2P, OR7C1, OR7C2, OR7D4, OR7G3, OR8A1, OR8B12, OR8B4, OR8B8, OR8D2, OR8H1, OR8H2, OR8H3, OR8I2, OR8K1, OR8K3, OR8U1, OR8U9, OR9I1, OR9K2, OR9Q2, ORM1, ORM2, OSER1,
OSR1, OTUB1, OVOL1, OVOL2, OXLD1, OXR1, P2RY10, P2RY2, P4HTM, PAN3, PARD6B, PARG, PATE1, PATE3, PAX4, PAX7, PBX3, PCBP2, PCDHB15, PCDHB2, PCDHGB1, PCLAF, PCM1, PCYT1A, PDCD2,
PDE12, PDE1C, PDE6G, PDK3, PDLIM5, PDPN, PER2, PERP, PEX12, PEX2, PEX26, PFDN5, PFKFB3, PGAP3, PGC, PGM2, PGM5, PHACTR1, PHACTR2, PHC2, PHF1, PHF8, PI15, PIAS2, PIBF1,
PIGB, PIGC, PIGN, PIGR, PIGT, PIK3C2G, PIM3, PIP, PITPNB, PLA2G3, PLA2G4D, PLA2G4F, PLAC8, PLAGL1, PLCG1, PLEKHA6, PLEKHD1, PLEKHS1, PLET1, PLIN2, PLPP2, PLPP7, PLPPR1, PLXND1, PMF1,
PMF1-BGLAP, PMP2, PMS2, PNKD, PNN, PODXL, POF1B, POFUT3, POLD4, POLDIP3, POLI, POLR2M, POP1, POU2F1, POU2F3, POU4F2, POU5F1, POU5F1B, POU6F2, PPARA, PPARD, PPIE, PPIP5K2, PPM1A, PPP1CC,
PPP1R26, PPP1R9B, PPP2CB, PPP2R1A, PPP2R3C, PPP4R3B, PPY, PRDM12, PREP, PRICKLE2, PRKAG2, PRKCB, PRKCH, PRKN, PRLH, PROM2, PROP1, PRORP, PRPF6, PRR15L, PRR27, PRR5, PRRC2B, PRRG4, PRSS22,
PRSS27, PRSS35, PRSS8, PSCA, PSEN2, PSG1, PSG3, PSG4, PSG6, PSG7, PSG8, PSG9, PSMA1, PSMA4, PSMA6, PSMC3, PSME3, PSMF1, PTCD2, PTGES, PTGFRN, PTK6, PTN, PTPMT1, PTPN11,
PTPN12, PTPN3, PTPN6, PTPRJ, PTRH1, PURB, PXDC1, PYGB, PYM1, PYROXD1, PYROXD2, QSOX1, RAB20, RAB25, RAB26, RAB2A, RAB3A, RAB4B, RAB6B, RABEPK, RAD1, RAD50, RAD51B, RAG2, RAI14,
RALY, RAMP2, RAP2A, RAPGEF3, RAPGEF4, RARA, RASAL1, RASEF, RASGEF1A, RASSF3, RB1CC1, RBBP5, RBBP8NL, RBIS, RBM22, RBM3, RBM34, RBM47, RBM4B, RBSN, RC3H1, RCC2, RDH10, REEP3, RERG,
REXO4, RFC4, RFTN1, RFX2, RGS9, RHBDD2, RHBG, RHOC, RHOH, RIMBP2, RIMOC1, RIPK1, RLF, RNASE11, RND1, RNF11, RNF139, RNF146, RNF217, RNF222, RNF223, RNF225, RNPEP, ROCK1, ROPN1,
ROPN1B, RPH3A, RPL11, RPL29, RPL32, RPL36A, RPL37, RPL6, RPP25L, RPS19, RPS20, RPS24, RPS3, RPS6KC1, RPS7, RRM2B, RRS1, RSPH1, RSPH3, RSU1, RTCA, RTEL1, RTKN2, RTN3, RTRAF,
RUBCN, RUBCNL, RUNX1, RUNX2, RUVBL2, S100A14, S100A9, S100PBP, S1PR3, SACK1C, SACK1F, SACK1H, SACM1L, SAMD7, SAP18, SARAF, SBNO2, SCAF11, SCAF4, SCAF8, SCAND1, SCFD1, SCGB1A1, SCGB3A1, SCLY,
SCN11A, SCN3A, SCNM1, SCNN1A, SCNN1B, SCNN1G, SCOC, SCP2D1, SCRN1, SCYL3, SDCBP, SDHD, SDR39U1, SEC24C, SEC61G, SECISBP2, SELENOH, SELL, SEMA3E, SEMA4B, SEMA6A, SENP8, SERP1, SERPINA3, SERPINB11,
SERPINB13, SERPINB5, SERPINB8, SERPINF2, SERTAD4, SET, SETD1A, SETSIP, SF3A3, SF3B2, SF3B5, SFPQ, SFTPA1, SFTPA2, SH3TC1, SH3TC2, SHB, SHISA5, SHKBP1, SHMT1, SIGLEC10, SIGLEC11, SIGLEC16, SIGLEC6, SIL1,
SIPA1L3, SLC12A2, SLC13A2, SLC14A2, SLC16A14, SLC16A3, SLC17A4, SLC18B1, SLC1A1, SLC24A5, SLC25A14, SLC25A38, SLC26A4, SLC26A9, SLC29A2, SLC2A1, SLC2A9, SLC30A6, SLC33A1, SLC34A2, SLC35D4, SLC38A10, SLC39A11, SLC39A2, SLC39A9,
SLC43A3, SLC44A4, SLC45A1, SLC45A4, SLC52A1, SLC52A2, SLC52A3, SLC5A2, SLC5A8, SLC6A14, SLC6A4, SLC7A11, SLC7A6, SLC7A7, SLC9A3, SLC9A8, SLCO1C1, SLITRK5, SLURP1, SLX4IP, SLX9, SMARCA2, SMARCAL1, SMARCD2, SMC6,
SMCO4, SMG7, SMG8, SMIM12, SMIM15, SMIM20, SMIM22, SMIM3, SMN1, SMN2, SMR3A, SMS, SMYD2, SNAPC1, SNPH, SNRNP40, SNRPA1, SNRPB2, SNTB1, SNTN, SNX16, SNX19, SNX24, SNX30, SNX7,
SOCS4, SOCS5, SORBS1, SOSTDC1, SOWAHB, SOX10, SP1, SP8, SPACA5, SPACA5B, SPART, SPATA17, SPATA19, SPATA25, SPDEF, SPG11, SPINK1, SPINK14, SPINK4, SPINT3, SPINT4, SPPL2A, SPRED2, SPRYD3, SPTBN2,
SPTLC1, SPTLC2, SQOR, SRCIN1, SREK1IP1, SRPRA, SRPX2, SRSF12, SRSF5, SRXN1, SSBP1, SSBP2, SSH3, SSPN, ST14, ST3GAL1, ST3GAL4, ST6GALNAC1, ST6GALNAC4, ST8SIA6, STAC2, STAM2, STAP2, STARD10, STARD4,
STING1, STK24, STMN2, STMN3, STMND1, STN1, STON2, STRAP, STX16, STX19, STX3, STX5, STXBP2, STXBP6, STYXL1, SUDS3, SULF1, SULT2B1, SUMF1, SUPT4H1, SV2C, SVIL, SVIP, SVOP, SVOPL,
SYF2, SYNE4, SYNJ1, SYNJ2, SYPL1, SYS1, SYT12, SYT15, SYT15B, SYT8, TAAR2, TAAR8, TAAR9, TACO1, TACR2, TACSTD2, TADA2A, TADA3, TAF15, TAF2, TAF7, TBC1D9, TBCK, TBL1XR1, TBPL1,
TBPL2, TC2N, TCP11, TDP1, TDRD1, TEAD4, TECTA, TENM2, TEX11, TEX12, TEX26, TFF1, TFF3, TFPI, TFPI2, TFRC, TGFA, TGIF2LX, TGIF2LY, TGM2, THAP1, THRB, THSD4, TIMM10, TIMM8B,
TKFC, TLCD5, TLE1, TLE3, TLL2, TLR2, TM9SF2, TMBIM1, TMBIM4, TMC4, TMEFF1, TMEM123, TMEM125, TMEM126B, TMEM129, TMEM135, TMEM174, TMEM184A, TMEM200A, TMEM213, TMEM217, TMEM217B, TMEM225, TMEM242, TMEM258,
TMEM270, TMEM40, TMEM45B, TMEM47, TMEM71, TMEM87A, TMEM9, TMF1, TMPRSS11D, TMPRSS11E, TMPRSS12, TMPRSS13, TMPRSS2, TMPRSS4, TMTC3, TNFSF10, TNFSF14, TNIP1, TNPO3, TNRC18, TNS2, TNS3, TNS4, TOB1, TOMM40L,
TOMT, TOR1AIP1, TP53I11, TPBG, TPD52L1, TPD52L2, TPTE, TPTE2, TRAPPC3, TRAPPC3L, TRAPPC6B, TRAPPC9, TRHR, TRIB2, TRIM11, TRIM29, TRIM55, TRIM6, TRIM7, TRIM8, TRIP10, TRIP13, TRIP4, TRMT112, TRMT9B,
TRMU, TROAP, TRPV6, TRUB1, TRUB2, TSEN54, TSSC4, TTC14, TTC23, TTC39A, TTC6, TTC9, TTF1, TTLL10, TUBA1A, TUBA1C, TUT1, TXNRD1, TYW3, U2AF2, UACA, UAP1, UBALD2, UBC, UBE2E2,
UBE2L3, UBE2L5, UBFD1, UBL7, UBOX5, UBTD2, UBXN8, UGGT1, UGT2A1, UGT2B10, UGT2B11, UGT2B15, UGT2B17, UGT2B28, UGT2B4, UGT2B7, UHMK1, ULK4, UMOD, UMODL1, UNC45B, UNC5CL, UPK2, UQCC3, URB2,
UROC1, USP3, USP32, USP35, USP39, USP43, USP44, USP6, USP6NL, UST, UTP18, UTP23, UTP3, UVSSA, UXS1, VAMP7, VASN, VASP, VCPIP1, VDAC1, VGLL1, VGLL4, VILL, VIPR1, VPS13B,
VPS25, VPS37B, VPS41, VPS51, VRTN, VSIG10L, VTCN1, VWA2, VWDE, WAPL, WASF3, WDHD1, WDR24, WDR41, WDR43, WDR55, WDR74, WDR86, WDR93, WFDC10A, WFDC10B, WFDC11, WFDC13, WFDC8, WFDC9,
WIF1, WIPF1, WNT5A, WTIP, WWC1, WWP1, XKR7, XRCC5, XRN2, YAP1, YARS1, YARS2, YEATS2, YIPF2, YTHDF3, YWHAB, YWHAZ, ZBED5, ZBED6, ZBTB37, ZBTB38, ZBTB40, ZBTB45, ZC3H10, ZC3H12C,
ZC3H6, ZC3HAV1, ZCCHC10, ZDHHC14, ZDHHC5, ZDHHC9, ZFP3, ZFP41, ZFYVE26, ZG16B, ZHX2, ZKSCAN1, ZKSCAN2, ZKSCAN5, ZMAT2, ZMAT3, ZMYM4, ZMYND8, ZNF117, ZNF148, ZNF250, ZNF286A, ZNF286B, ZNF335, ZNF341,
ZNF383, ZNF410, ZNF446, ZNF449, ZNF469, ZNF488, ZNF490, ZNF496, ZNF569, ZNF579, ZNF595, ZNF608, ZNF618, ZNF623, ZNF646, ZNF664, ZNF667, ZNF668, ZNF703, ZNF708, ZNF710, ZNF716, ZNF718, ZNF726, ZNF728,
ZNF732, ZNF750, ZNF791, ZNF846, ZNF880, ZNF90, ZNHIT3, ZNRF2, ZRANB2, ZSCAN20, ZXDA, ZXDB
